Organism: Drosophila melanogaster
Source: Alliance of Genome Resources curated wild-type expression

Genes expressed here (3):
- bnl (branchless): (embryonic stage 12, northern) PMID:8978613; (embryonic stage 16, northern) PMID:8978613; 6 more
- btl (breathless): (first instar larval stage, in situ reporter) PMID:16326394; (second instar larval stage, in situ reporter) PMID:16326394; 1 more
- Moe (Moesin): (third instar larval stage, in situ reporter) PMID:16326394; (first instar larval stage, in situ reporter) PMID:16326394; 1 more

Further genes annotated to more specific terms (3):
Ser, Shark, ImpL2

Structure: adult tracheal air sac
Air filled epithelial sac of the adult tracheal system. These highly dilated trachea consist of thin epithelium with very thin chitinous lining, lacking `taenidia` (FBbt:00005045). Consequently they are highly flexible and can collapse or expand with changes in pressure around them.
Identifier: FBbt:00003101
Parent terms: is a adult tracheal section
Child terms with annotated genes: head air sac (3)
